Gene list: GOBP_REGULATION_OF_GLUTAMATE_SECRETION_NEUROTRANSMISSION
Species: Mus musculus
Database: MSigDB 2026.2.Mm, GO biological process
Description: regulation of glutamate secretion, neurotransmission
Exact source: GO:1903294

Members (8):
Rab3gap1, Slc38a2, Ptger2, Kmo, Ptgs2, Stxbp1, Snap25, Dtnbp1
